Organism: Canis lupus familiaris
Source: Gene Ontology annotations
Aspect: cellular component
Evidence codes: IBA biological aspect of ancestor; IEA electronic annotation; ISS sequence or structural similarity

Genes annotated directly (3):
- MT-CO3: part of, ISS; IEA
- COX2 (cytochrome c oxidase subunit II): part of, ISS; IBA
- MT-CO1: part of, IEA; ISS; IBA

Genes annotated directly: part of, IEA (14):
A0A8I3MLJ4, A0A8I3NPM4, A0A8I3PDM7, A0A8I3PKI6, COX4I1, COX6B2, COX7A1, COX7A2, COX7A2L, F1PKU9, LOC100684983, LOC119863903, LOC119866674, LOC119876114

Genes annotated directly: part of, IEA; IBA (20):
LOC119866325, COX5A, A0A8I3PSZ0, LOC612644, LOC102156642, LOC102151754, A0A8I3P4W9, A0A8I3PI57, A0A8I3Q4K5, LOC102153059, A0A8I3Q7X5, LOC106558390, A0A8I3P4I3, A0A8I3MTJ4, COX5B, A0A8I3RTA5, A0A8I3NMT8, LOC102155410, COX4I2, A0A8I3PRV7

Genes annotated directly: part of, IBA (8):
LOC100688724, LOC477508, LOC100682956, A0A8I3P9C2, A0A8I3PXU1, A0A8I3N418, LOC119868178, A0A8I3P6P5

Genes annotated directly: part of, IBA; IEA (6):
- A0A8I3NWB8
- A0A8I3Q2Z9
- COX6A2 (cytochrome c oxidase subunit 6A2)
- COX7B2 (cytochrome c oxidase subunit VIIb2)
- LOC100683076 (cytochrome c oxidase subunit 7B, mitochondrial-like)
- LOC100684842 (cytochrome c oxidase subunit 7B, mitochondrial-like)

GO term: respiratory chain complex IV
A part of the respiratory chain, containing the 13 polypeptide subunits of cytochrome c oxidase, including cytochrome a and cytochrome a3. Catalyzes the oxidation of reduced cytochrome c by dioxygen (O2).
Identifier: GO:0045277
Synonyms: cytochrome c oxidase complex
Parent terms: is a cytochrome complex; is a respiratory chain complex; is a transmembrane transporter complex; is a oxidoreductase complex
